Disease: Homocysteinemia
Species: Homo sapiens
Database: DisGeNET, all sources
UMLS: C3495426
Class: Disease or Syndrome

Score 0.1 to 0.3 (1):
MTHFR

Score below 0.1, mostly text-mined (20):
F5, CBS, COX8A, LOC102724560, ALOX5, APOE, SERPINC1, CRP, CTH, CTNS, DECR1, LPA, MTR, MTRR, SERPINE1, SERPINB2, SPINT1, ST14, TTR, PDXP
